Organism: Mus musculus
Source: Gene Ontology annotations
Aspect: biological process
Evidence codes: IEA electronic annotation; IMP mutant phenotype; ISO sequence orthology

Genes annotated directly (2):
- Cartpt (CART prepropeptide): involved in, ISO; IEA
- Grk2 (G protein-coupled receptor kinase 2): involved in, IMP PMID:30284927; IEA; ISO

GO term: negative regulation of relaxation of smooth muscle
Any process that stops, prevents or reduces the frequency, rate or extent of relaxation of smooth muscle.
Identifier: GO:1901081
Synonyms: down regulation of relaxation of smooth muscle; down regulation of smooth muscle relaxation; down-regulation of relaxation of smooth muscle; down-regulation of smooth muscle relaxation; downregulation of relaxation of smooth muscle; downregulation of smooth muscle relaxation
Parent terms: is a negative regulation of relaxation of muscle; is a regulation of relaxation of smooth muscle
Regulates: negatively regulates relaxation of smooth muscle
